# termination of RNA polymerase II transcription, poly(A)-coupled

Organism: Mus musculus
Source: Gene Ontology annotations
Aspect: biological process
Evidence codes: IBA biological aspect of ancestor

An RNA polymerase II transcription termination process in which cleavage and polyadenylylation of the mRNA 3' end are coupled to transcription termination.

Genes annotated directly (2):
- Pcf11 (PCF11 cleavage and polyadenylation factor subunit): involved in, IBA
- Scaf8 (SR-related CTD-associated factor 8): involved in, IBA

Identifier: GO:0030846
Parent terms: is a termination of RNA polymerase II transcription
